Mitochondrial tRNA aminoacylation
Rattus norvegicus, Reactome, Enrichment Map gene sets

Identifier: R-RNO-379726.1
Note: members projected from human orthologs

Genes (1):
- Ppa2 (inorganic pyrophosphatase 2)
